Organism: Homo sapiens
Source: Rat Genome Database disease ontology annotations
Evidence codes: IAGP association of genotype and phenotype

Genes annotated directly (1):
- TSPEAR (thrombospondin type laminin G domain and EAR repeats): IAGP from OMIM; IAGP from ClinVar PMID:24033266; IAGP from ClinVar PMID:25741868

Disease: autosomal recessive nonsyndromic deafness 98
An autosomal recessive nonsyndromic deafness that has material basis in mutation in the TSPEAR gene on chromosome 21q22.
Identifier: DOID:0110540
Synonyms: autosomal recessive deafness 98; autosomal recessive nonsyndromic hearing loss 98; DFNB98
Parent terms: is a autosomal recessive nonsyndromic deafness
